Organism: Homo sapiens
Source: GTRD 20.06 (part 1 of 3)
Method: at least one ChIP-seq meta-cluster of the factor in the promoter, -1000 to +100 bp from the transcription start site

Bound genes (8755):
GTF2IP11 ATR FCSK MTCO1P15 RBM14 OAZ2 ABCC1 GCK TDRKH ICA1 ENSG00000272772 VGLL4 PPATP1 LPP EIF1 P2RY14 SAYSD1 ENSG00000242307 RNU6-1029P AP001922.3 ORMDL1P1 ZNF462 CLTC AC007881.3 ENSG00000257624
STAM LAMB3 TMC6 TLN2 NCEH1 AP003472.2 AMOTL2 AC005692.1 MIR3677 ZNF618 LOC105371789 H3-4 RMST AC078880.3 KCNV1 CYP4F3 PCDHB18P RN7SL246P SNORD116-23 SNORA71D IFT70A NUP155 IQCC MAPK10 CTNNA1-AS1
RN7SKP196 AC002480.1 ENSG00000257390 KATNB1 EIF4B RBPJ IMMT TSEN54 UBA1 ZNF776 SLC52A3 AP000755.1 LIX1L-AS1 NELFE ENSG00000256378 DCN MACROH2A1 SNX31 ARFIP1 MIR4482 AC063962.1 CADM1 TRMT112 ENSG00000279174 RPSAP33
RNU6-1339P FAM110C OMA1 GCNT1 PVALEF PRP4K TVP23B ADCY6-DT SRRM4 GLG1 SULF1 SNORD95 ASTE1 PIAS3 ENSG00000274064 ENSG00000263585 AL121987.1 RN7SL390P PRICKLE2 ENSG00000267740 RNASE11 AC126118.1 DISP2 STC1 PKIA
AC103843.1 AL162595.2 LINC02953 OR4C14P ODR4 MRPL16 SS18L1 ENSG00000247699 CNGA1 PLD1 GCLC TJP2 SUCLG2-DT PYURF LIAT1 SNORD24 RN7SKP85 TEDC1 PATE4 BRD3OS PM20D1 BLTP3B RNU6-143P ZBTB7B UBR2
OR5A2 SLC12A8 STX18 TDRD9 CDC27 ENSG00000256372 AC126696.1 ENSG00000233108 MIOS AL161785.3 B3GAT1-DT DYNC2H1 SPOUT1 ENSG00000196605 CLEC19A SMAD6 ENSG00000237417 COA3 HDAC7 PTPRS DDR1 ENSG00000268364 RNU6-541P LOC100129367 RASL10B
MKI67 ACTB AC007285.2 ZBTB26 AC111182.1 STUB1 POLI TOB2 RN7SL778P ENSG00000260350 ENSG00000268750 CLINT1 B4GALT7 RGS9 ISM2 ZNF277-AS1 ABCC10 LOC124902479 ENSG00000243583 COLEC11 ENSG00000280182 PLA1A LAMP3 FAM187A VPS51
LINC01435 NEB RIPOR1 ENSG00000276055 TP53BP2 RPS6KB2 AL138760.1 ZDHHC11 KRTAP12-3 AC025465.3 DNAJC25-GNG10 COQ6 CCDC24 DDX56 PLEKHG7 FAM13B ENSG00000233854 IPO13 JMJD1C TCAM1P APPL2 AC135048.3 AC005726.2 CUEDC2 LRRFIP2
AC073575.2 P4HA2-AS1 MRPS34 CWC15 AC026620.1 AC115099.1 RNA5SP60 IGF2BP2 ENSG00000236208 RASA2 PAFAH1B1 NFKBIZ RNU6-789P TPGS1 ENSG00000267022 ENSG00000245156 ZNF84 ENSG00000255513 DNAJA2 RPL13AP11 UXT MON1B SETDB1 DOP1A SBNO1
TMX4 NTM-AS3 ZNF28 LINC00906 CCT2 TMEM263 NRBP2 HLTF PRELID3BP4 HM13 PEX5L TCP11L1 AC112484.1 EPS8L3 GNA15 ARMC5 RPP21 MINCR CYB5R2 RNU6-406P ANKRD13A RPSAP52 ENSG00000216307 ENSG00000250519 SMAP1
AAGAB KRT31 FAM171A2 CRB1 SNORD116-5 ENSG00000226468 FST TRPV4 RASAL2 AL357793.1 AFG3L1P WTAPP1 PPDPFL SRPK1 ENSG00000254984 ZNF365 THYN1 LINC02317 AC087257.1 AC068724.1 ENSG00000232518 MRC1 ENSG00000205488 NCAM1 TP53INP1
ENSG00000279946 SIDT1 ARHGAP23 ENSG00000229421 SLC11A1 SH3BP1 MIR152 ENSG00000256393 GDAP1 RALA ZNF444 TMEM179B AC012178.1 HOXB2 STAG3L4 WDR49 ENSG00000260037 PDIA4 KRT5 GINS2 PAFAH2 CPT1A BRF2 COL6A3 RNU1-20P
PEX3 PHF23 RN7SKP266 AC024451.4 RGS12 GPRC5C MLXIPL RBM4 ECE1 ENSG00000259641 PSG11 PLPBP DHTKD1 RPS7P9 BMP7 PLEKHA5 GSDME APH1B DEF8 REEP4 TBC1D10B ZNF829 OR5B19P MLX ABHD12
PCDHA3 MXD3 ENSG00000234716 VPS28 RNA5SP186 RXFP4 EIF3B ENSG00000267140 FAAH2 FASTK OR13A1 DUS3L ENSG00000253618 LOC124905349 LRRC37A5P TPK1 LINC02013 PLXNC1 LGALS2 ENSG00000261002 ADAMTS18 LMO7 FRMD4B LGALS3BP C16orf89
QTRT2 ENSG00000257512 NEMF ENSG00000123447 VWA1 RBBP8-AS1 LOC124904778 POU5F1 RPL21P14 DPH7 NSG2 PRSS56 SLC7A13 LOC105370906 HMOX2 GSTO3P PJVK POPDC2 AP003774.1 RSRC2 LOC105375875 LOC100128293 NCOA4 ENSG00000257514 MIR4477A
PTRH2 AL357033.1 C12orf76 SAXO5 GDF9 LOC101927908 TMED5 AL049775.3 PHLPP2 RPS6KL1 REXO4 NKD2 RP1 NCSTNP1 DLG3 SCPEP1 ACKR4 ENSG00000248668 ENSG00000283619 ATG9B ADCY3 SEMA3B BOLA1 COQ8A MAL2
ACP2 TFIP11-DT ECE2 ENSG00000253879 RNU6-166P AC113146.1 ANKDD1A AL357936.1 RNA5SP74 ENSG00000214999 CTSZ ZNF611 HNRNPL CAPN5 LINC01327 UTP25 AC100871.2 MSI1 ABHD14B HHATL RNU7-35P PRDX1 EBI3 BPTF SPATA17-AS1
RPL17P37 ZNF638 RNA5SP397 LOC100130121 ZBED2 ZNF830 ENSG00000217159 PRKCH-AS2 DLG1 CCT8 AC068768.1 LHFPL6 GPD1L CAST ENSG00000228704 RPL7A GRB10 ENSG00000259572 STAU2 MEGF10 AC026495.1 TRAV18 RN7SL30P SEMA6A MT-ND1
RBM39 KRT8P22 RBMS3 KCNJ9 UGT1A1 OR5M10 ENSG00000276620 ENSG00000280607 C1QTNF1 SLC34A2 RNU6-1189P RNU7-27P SCARA3 MYO18A MIR6797 SPATS2L PCGF3 KSR2 RNU6-129P MRPL42 EIF3F FUS MTND5P16 RHEX ENSG00000279971
PPRC1 SEC24C ACD PTPRJ RUVBL1 CAMSAP2 CPNE4 KCNB1 MYBPC1 VPS72 GUSBP11 PCDHB9 SWSAP1 NSF EVL PKM MIR6740 AC007249.1 CELF1 ENSG00000235672 ENTREP1 TRIM52 ATG16L2 HTR1D LINC02860
ABCA13 ENSG00000233473 C8orf34 DCDC1 RNU6-435P TEX38 ENSG00000264958 ZNF23 SH3GL1P1 DBNL TPM3 STT3A ENSG00000250645 ENSG00000283176 PSMB10 CLVS1 SRC ATP1A3 AL160271.2 EFL1 ENSG00000266923 ENSG00000258657 SERINC4 SLC35F1 LINC02210
MRPS7 SEC14L5 HOTAIRM1 EML6 EIF1B C16orf95 BANP AC005884.2 TLL2 TCN1 RAG2 DDX4 HPSE SDHBP1 RNY3P12 ENSG00000241985 MIR3115 GARNL3 PPP2CA BHMT2 SPRR1B WDR82 ENSG00000230138 MAPK1IP1L SPRR2F
ENSG00000227436 INAFM2 ENSG00000260031 PIGG AC079414.3 ZNF503-AS2 RNVU1-2A ENSG00000241416 PIAS2 YIPF3 BRWD1P3 ENSG00000247199 GARIN2 ECD CDKL3 SMG1 SPRY2 AC099482.1 WFDC1 AL031666.3 PAMR1 RARA AC013356.3 AC103952.1 SNORD114-14
APOD TMEM106C CASD1 TMEM232 GUCD1 ZNF433-AS1 ANGPTL6 ENSG00000223508 COCH C1D ADGRE3 TBL1X RUBCN POLM PHAX MARK2P18 GRK6 ENSG00000248138 AVPI1 RAB44 AC012339.1 ENSG00000260537 OTULINL ENSG00000231362 CNOT2
E2F8 SERPINF1 AMZ1 TOB1 AC004597.1 ENSG00000226356 BICD1 MTCYBP14 C7 ENSG00000257113 UBE2V2 ENSG00000234425 APH1A LANCL2 CC2D2B AHRR ITGA9-AS1 ADAMTSL4 ENSG00000265750 ENSG00000235308 SLC39A11 HNRNPA1 ENSG00000237317 CASC2 SNORA38B
ENSG00000253493 AC034245.1 POLD3 FRMD4A HINT1 CD99L2 BOC AC027808.2 PPP2R5B AP003355.2 ENSG00000275414 AC005261.2 AL442125.2 EPB41L1 WASHC4 BLOC1S4 ENSG00000232879 RNU6-1024P OR5BB1P ENSG00000280002 NDP-AS1 ITGAE LINC01404 SFXN3 CFAP20
H2BC2P METTL5 RGL3 AC018521.6 ENSG00000250061 TRIM47 AC007448.3 ENSG00000226364 PSMF1 DTD1-AS1 PRIMPOL TGIF2 HERC3 RNU4-9P AC099811.4 PRKAB2 KCTD14 BTN2A2 ENSG00000205464 RSBN1 GRID1-AS2 ENSG00000274879 ENSG00000250979 KHDC1L ZC3H7A
SDC2 LRP3 AC093072.1 LOC101929488 TMPRSS13 ENSG00000248245 PABPC1 ENSG00000257878 POLA2 AC021818.1 ZC2HC1A ENSG00000253874 THAP2 ENSG00000258311 SCO2 LRATD2 GHITM ENSG00000278334 GDF5 ZSWIM8-AS1 AC090970.2 RTN1 DENND2C AC074183.1 AL132796.1
LBHD1 ADAT2 RNVU1-21 HMGCLL1 INSIG1 MATCAP2 LOC101928627 DYRK3-AS1 AKT2 PABPC4 ENSG00000230783 CYTH3 ENSG00000276003 DNAAF19 OSGIN1 LRMDA STPG1 FAR2 G6PC2 SLC16A7 LARP1BP2 ZAP70 LLPH-DT LINC02102 AC027698.1
UPF3A BCKDHA ATP6V0D1 COX20 PABPC1L AC087289.5 ELK3 LINC01446 RPL13A LIPN ENSG00000279638 MIR548T MAPK8IP1 MBLAC2 GUF1 AC009120.2 AC003043.1 PHYHIP AC008667.4 TMEM67 SEC23B LINC02056 ALDH5A1 XCR1 ZMYND8
DNAH17 MIR5688 AL353747.2 ST18 ENSG00000228312 AL121929.1 IL31RA GALNT11 ME2 LINC01502 PDE8A PIGC BCL3 FBRS LINC03057 RNU6-727P ENSG00000227773 MEA1 ENSG00000254673 CFAP65-AS1 SSTR5 LINC02550 MX2 ENSG00000225473 MYLK2
ENSG00000234548 KHDC4 RNF151 BARD1 AC079866.2 MIR762HG AC010761.3 ENSG00000249516 LOC101927557 LHX4 RSKR LOC100128079 EFCAB8 PDCD6IP ENSG00000229989 ENSG00000199218 EMSY-DT ITGA2 MIR6781 ZNF688 CX3CL1 WHR1 F2RL2 SMG1P1 SPATA19
UAP1 MIR561 FRMPD1 BIRC6 RN7SKP116 ITGB3BP ENSG00000239207 VTRNA1-1 AL033384.2 RFTN1 AC080013.4 AC138761.2 VPS37C NIT1 ENSG00000280351 CPE A3GALT2 RN7SKP272 FIGLA CA14 ATAD3C PEX11B CLNS1A ENSG00000261423 PGLYRP2
RBM19 PAQR6 MTCO1P20 SREK1 HNRNPU WDR45B CSF3 EEF2K RMDN2 LOC124904812 NPY6R ENSG00000253669 EBF2 PPP1R12C ENSG00000249967 PLEKHN1 LOC101927093 MAP4K2 MIR141 ITIH2 AL139130.1 DGAT1 CMBL AL031186.1 EFCAB7
MIR6754 ENSG00000234177 PARD6B TBC1D9B NARF RANBP17 LINC02387 DNAJC24 FAF2P1 GCA CCDC85C SERP1 CTNNA1 ESRRG ENSG00000224263 LDLRAD4 TUBAP7 PCDHGB7 ABCC13 FBXL15 AC100791.2 CWC25 AC074044.1 SACK1B NR2C2
ZFAND2A-DT MAP3K7CL ENSG00000281873 IQCJ-SCHIP1 PRKCSH ZNF335 ASAH2B RDH10 MPZL1 LOC100421093 LINC01192 LOC730668 ANKRD24 ZWINT PGR USP15 LINC01847 PCDHGC3 IGIP LINC03146 AC093459.1 SEPTIN7-DT ARHGEF26-AS1 PTP4A2 OGFRL1
AC104187.1 JTB PM20D2 RFX2 STT3B AC008440.3 ENSG00000224289 KIF21A SLC2A10 ENSG00000280396 TTC3 PLGRKT NFIA-AS2 ERFL SCAMP4 ZFYVE27 ENSG00000254286 FAXDC2 RNF213 MIR3158-1 RADIL KRT18P55 ENSG00000280354 AC044784.1 AC011591.1
NPR1 ENSG00000279333 TCP11L2 ENSG00000274605 RBM11 PRG4 TIMD4 CHCHD10 ING2-DT DNAJC19 EARS2 ID3 ENSG00000283000 FARSA AKT1S1 ENSG00000253894 GAS2 ENSG00000258774 PCGF2 PPP4R3B TAT RNA5SP184 AC007349.1 GTF2IRD1 AP003117.2
SNRNP40 ALDH3B2 PRPF18 GLYCTK RPL11 MAP1LC3B2 OLFML2A ENSG00000264404 CNIH3 RNF10 AL138916.1 ENSG00000229947 SLURP1 GPR20 CPA6 ENSG00000225118 AC100768.1 LOC100421386 SRSF11 KDM3B AC008149.1 ARL5B SCAMP3 ENSG00000215838 RPL13P14
ENSG00000248374 NID1 POLR3F PEMT EPHX1 TSHR TMTC4 LINC02028 NAPEPLD SNAP25 ENSG00000223813 KIF2C ENSG00000250222 PUM3 RNU6-1013P XPR1 NPM3 AC026471.4 ENSG00000182625 LINC02621 AC087893.2 ENSG00000267552 PCNX4-DT SCGN AC069234.2
PHF1 ENSG00000271890 RASSF4 NSMCE2 MYO1A TPCN1 PINK1 FAM177B AC093117.1 SUMF2 RNF157-AS1 SCRN2 SNX13 GPAT4 TNPO2 AC092944.1 PLOD2 FOXN3 LAMTOR5 LRFN2 ZFP57 DCTN4 KIF22 KDM2A RNA5SP274
OPRK1 METTL1 ENSG00000253603 CABP4 LMNB1 FBXL2 ENSG00000258251 ENSG00000253823 HDGF DYRK3 KRT14 CUTA ENSG00000240934 AP001271.1 EXT1 LOC124900348 IQCJ ZNF165 RGS5 RTF1 IFRD1 AC010531.7 LOC100133316 SYPL2 LAD1
LOC102724719 AL355300.1 ENSG00000212789 AC073288.1 RORA CDK1 COG5 ENSG00000223669 RN7SL480P AC145285.3 RNF170 IRF9 LOC105375747 MESDP1 ENSG00000226016 ENSG00000250592 BICDL1 PCP2 CFAP97D2 CLP1 GGA3 GPR107 GNB4 LOC105373373 RN7SKP175
XRN1 ENSG00000240621 ENSG00000232554 AC009163.4 ENSG00000280450 AL390718.1 ENSG00000255786 FBXO3 ENSG00000242797 RNU6-217P ENSG00000227376 ERAL1 MAL2-AS1 ENSG00000235816 STMP1 TOMM22P6 TC2N QKI LOC124903417 GLDN PPT2 ANKH MROH7 C2CD5 CCDC62
FLNB SLCO1A2 TMEM63A AL137856.1 LINC02029 MIR4789 ACSM2A GLRX S1PR2 RPS3AP3 ZNF391 SEC14L4 APLP2 DRC12 AC009509.2 EPPK1 H2AC4 LINC02200 MTSS2 ANK1 TAF15 ATXN2L CABP1-DT CD80 RASSF2
ENSG00000225928 KRTAP20-1 ENSG00000253217 ENSG00000275645 RHOU SPINDOC BX284668.6 ENSG00000274430 DSCR4 NPBWR1 AP001412.1 KDM3A BIRC2 CHAT OR3A1 HSPA14 NCAM1-AS2 RPL6P26 HPSE2 UBTF DDX25 SNORA8 RNU1-21P FAM229B MAX
RNA5SP297 MIR133B CMIP CA13 IPO4 AL589684.1 LINC02055 PICART1 PRPF31 ENSG00000283580 TAB1 MIR6815 CREB3L4 ENSG00000232887 WDR64 KIF15 ENSG00000282199 ENSG00000275674 RAB11FIP4 GAD3P ENSG00000273189 DRC8 DNAJC25 ENSG00000215086 SNAPC4
ENSG00000237705 AP1B1 EIF5B CIAO3 DNTTIP1 ZNF107 LMLN TMEM79 ENSG00000251368 ENSG00000243664 RPS26P24 SLIRP CFAP298 AC005562.1 RPL36AP17 AL162311.1 NRP1 FOXP4-AS1 PPTC7 PRRC2C NPB RBCK1 ATP6V0B ENSG00000271180 LINC00642
RCOR3 FAM131C SDS CNOT8 NDUFB5 RNU6-626P MIR4692 PITRM1-AS1 PHF14 ZNF180 AP000477.1 RNA5SP70 NR2F2-AS1 ENSG00000270500 CYSRT1 ENSG00000230003 TMEM260 MYD88 RNASEL FAM151B ERGIC2 SLC22A6 BMPR1B PKHD1L1 SLC27A6
ZNF251 DNMT1 ARHGAP5 CEP250 MGST3 CFAP410 ENSG00000258017 ENSG00000276520 RPS6P12 SHMT2 ENSG00000232437 NMT1 INPP4B ZNF75A TLCD4-RWDD3 ENSG00000228903 MAGI1 SOCS3-DT MSL2 SLC35F3 AC110058.1 DMXL1 TTLL6 TPM1 DCP1A
ENSG00000281079 SEZ6 AC025162.2 CDKN2A ADAP2 PRDM11 ADD1 TTC4 AC138646.1 LINC03129 BMAL2-AS1 SCRIB FRS2 ENSG00000260669 LINC00507 ENSG00000226825 AC004943.3 TMEM243 COMMD7 DIP2B EIF2B5 ARL2BPP5 ENSG00000260806 MTMR2 GLS2
CRHR1 ENSG00000241526 LOC391092 AMZ2P1 BRI3P2 LINC02743 POU2F1 SEC61G-DT FCHSD2 PPP1R1B DDX39BP2 RPS2P10 AL133410.2 TRIM7 AC109492.1 ABL2 BORCS7 ENSG00000234279 CDH6 SMC4 RPL21P19 SKAP1 FTSJ3 ANAPC5 HMG20B
POGLUT1 SERPINI1 ENSG00000263787 OPTN CNBD2 ACAD8 ABCC5 MIR548L ENSG00000267618 ENSG00000235522 ENSG00000187472 AL096828.2 ENSG00000249069 TSPAN8 ENSG00000249410 ENSG00000254328 KIAA0513 RTEL1 DHX9 C1orf116 ENSG00000229390 ADARB1 PACS1 ENSG00000257576 ENSG00000224584
ZNF540 CFAP119 PLCE1-AS1 RN7SL145P MIR4654 FAT4 ENSG00000228173 HIF1A CDKN3 HM13-AS1 GUK1 ERCC5 ACOT12 CSTF2T TRAPPC9 ENSG00000228404 UXT-AS1 AC107980.1 ENSG00000231619 MEIOC VTI1A RNU6-1197P RNF157 SNRNP48 GCC2
ENSG00000261884 RAB7A OSBPL10 RNU7-157P CA1 ARSB KRTAP4-6 ZBTB40 AC068295.1 CXCL3 NT5DC2 ATP5MJ MARVELD3 IGF1 MGAT4B SPRING1P3 KMT2A VWA5A HSD17B4 AL139824.1 LRIG3 FYTTD1 C2CD2 GSN ZNF721
LOC100128655 ENSG00000281010 ENSG00000226355 MRC2 AEN TFIP11 BRAT1 ASB16-AS1 AKIRIN1 SENP6 HDAC11-AS1 LOC124900306 NCOA3 CHD1L ENSG00000255403 MRPL9 LOC105371734 ACTG1 ALG9 JPH3 RN7SL737P ENSG00000235090 ENSG00000283269 FHOD1 RNU6-763P
AC114271.1 MGRN1 COX11 MLLT6 KRT19 ESYT2 ACCS SLITRK3 RNF216P1 DAB2IP SLC13A3 BX322234.2 NCKAP5-AS1 ANO3 ENSG00000259132 RNA5SP89 RNA5SP363 SEPTIN8 AL451069.2 LOC105371762 ENSG00000255093 FRA10AC1 ZNF843 PRPSAP2 TRNAU1AP
PYCR2 AC022966.1 MT-TR GHDC PAQR9-AS1 GARS1 ARTN ATP10D FBN1 CCDC14 RPL7AP25 HEATR5A LOC105371773 LRRC14 POU3F2 SARNP RCN3 IGF2BP3 PPOX DUSP21 ARGLU1 RNU6-1266P LRCH3 XPO4 H3C12
MIR2054 COPB2-DT AP001999.1 AC073333.1 AC092941.1 CFAP96 MTARC2 MINDY2-DT BCAS3 ENSG00000199975 ENSG00000263307 PRELID2 ENSG00000267047 RBM28 KRT18 RNU4ATAC13P ENSG00000223473 TMEM167A RGS3 MAN2A2 TOR1B SNORD55 ORC2 ORMDL2 SNORD14C
ENSG00000224358 ZFC3H1 LACC1 DDX19A ANKRD9 RGS14 TP53AIP1 KLF15 SELENOH IFNGR2 NT5M ENSG00000254099 RPL30P12 RPS27AP9 ENSG00000243440 SGCA ENSG00000257994 ARID2 MIR6757 ENSG00000268157 LOC124906194 MAPKAP1 HIBCH EIF4A1P12 GNA15-DT
ENSG00000270378 ARLNC1 CFAP47 ENSG00000242337 ENSG00000267640 PRDX6-AS1 AC098484.2 MCF2 AP000347.2 FTMT AL136361.1 FADS1 KLHDC8B FAM186A CAPN7 PLXNA4 TRIM46 PYGO1 ACBD5 TNIK RNF187 COG2 SEC22A FCRLB KIAA0753
VPS39 KDM4D WDR74 AC099508.1 EXTL1 AC010132.4 TTBK2 CSRP1 AC104640.1 GP1BB TMEM139 TMBIM4 TOMM40L SYNPO2L-AS1 NTN1 SIK3 PHF12 SMCO2 VPS37B TXNIP CPED1 MSMO1 S100A12 SCARA5 AHNAK
COG4 NOP10 KCNJ15 BTRC PHF20L1 CACNA1C-IT2 ACO2 ID2 SLC66A1LP GRN GBA1LP AC020978.6 PEAR1 JMY ENSG00000182531 GPR79P HIST2H2AA4 FAM216A MYOZ3 CHMP1A MAPRE3 UQCC6 CIMAP1C AC026786.2 PEX10
LINC02345 ENSG00000224291 PIK3R4 PSME3 ENSG00000254442 THOC3 AP2B1 RALYL ZNF706 DST RN7SL285P PHC2 PRKAB1-AS1 FOXN1 RNASEH2C RPL21P92 PRKAB1 LINC03050 STXBP5 ENSG00000223715 POP7 FOXO3 LOC124904115 ENSG00000260674 XPC
MSANTD2 PPCS AC002310.4 TFE3 AC090578.2 RIPOR2 HGF MIX23 DENR RNA5SP436 SMG1P3 LOC100419700 PCDHGA4 LOC105371022 LINC00703 PAQR5-DT ENSG00000282097 F11R GATM ENSG00000262539 RNU6-1116P LINC01989 MID1IP1 KHDRBS3 BRSK2
ZNF263 ENSG00000255535 EIF4H ENSG00000257137 SAMTOR ENSG00000259826 PAIP2 RNU6-1200P ENSG00000261094 MSR1 CCL3 STK32C SEPTIN9-DT ZNF704 NAPSA FRYL PRAC1 KIF26B AL121790.1 PPP1R16A TNFRSF9 STIM2 WIF1 NIF3L1 APOL2
MRPL13 ENSG00000251682 OR52N5 ZHX1 CTNNAL1 MMAB LONP1 AC103591.3 HMGCR SCARB1 ENSG00000283403 PPIAP64 YIPF7 P3H2 OR6C7P IRAK2 DNAJB6P1 ADGRF3 ENSG00000272523 CCDC28B PRPF6 RABEPK SETD9 PAN2 AC004241.3
ST3GAL1 ENSG00000257169 IGSF11 ENSG00000270688 DRD2 ENSG00000243822 ZBTB39 RPS4XP13 ADAMTS12 CFAP77 MIR4304 AC073842.1 HAUS2 ENSG00000242537 SLC2A5 PACRG-AS3 PLA2G6 PSMD12 CRYZL2P-SEC16B PI15 U91328.3 PGBD2 ANGEL2 IKZF1 ENSG00000258244
OTOG B3GAT1 EPB41L4B MED12L STXBP1 TRAPPC2 AC068790.6 AL355482.2 ENSG00000204685 ENSG00000234340 IL20 ENSG00000231441 CENPO HOXB-AS3 SLFN11 PROSER2-AS1 CYP2B6 ENSG00000256664 GPN3 SIN3A AC106744.2 RNU4-57P CPB2-AS1 ANP32E ENSG00000237704
AL121782.1 QSOX2 NELL2 GPATCH2 MTAPP2 KCNH3 AL137802.2 GAS2L3 RNF7 NEDD1 NFYC RPL3 TPRG1-AS2 NHLH2 HSPA6 SMG7 ABCC12 VPS9D1-AS1 MAGI2-AS3 ENSG00000277288 LOC107986837 MIR548AQ ABHD16A NPC1L1 LINC02098
BRAP STOML2 ENSG00000237363 CUL9 MIR4725 ITGA8 RABAC1 MIR449A OR4A40P GTF2H1 ARPP21-AS1 C10orf71 ENSG00000250106 IL1R2 MFN1 AC060766.4 CCL16 LINC02731 MKS1 ERO1A ENSG00000280255 PDE4C LOC124900300 MIR4312 MIR4679-1
ENSG00000276763 ENSG00000257193 PSMD9 SAC3D1 ENSG00000236474 FERMT2 ENSG00000259320 AC021979.1 ENSG00000279093 IFIT3 FEM1A ENSG00000273674 ENSG00000235416 AL732323.1 MAD1L1 POLR1HASP SLC38A3 MKRN2OS RAPGEF5 CGN EFCAB3 PLA2G10P1 ENTPD3 ENSG00000267597 GOLGA2
PDIA3 TENM2 PDGFRB FBXW5 PUF60 ENSG00000236021 GRIP2 PHF21A ZFTRAF1 GRM7 ZNF223 BHLHE40-AS1 FZD6 KRTAP9-3 TPR KCNAB1 NOC4L EDN1 AC018495.1 LINC02003 POLB ENSG00000282995 GABARAPL3 MYO1D RAVER1
MAP9 GLRX3 PPWD1 LOC100419058 IKBKB-DT FARS2 AC010680.1 AOX1 MIR342 ENSG00000259669 MEIS2 SZT2 GNAS SRGAP3-AS4 RPL21P25 LINC01704 RNU4-39P LOC124900239 CFLAR AC100807.2 DNAJC13 H4C5 BHLHE40 ENSG00000264388 ENSG00000231480
ERMAP ACTBL2 ENSG00000235497 ENSG00000245750 ENSG00000243347 SNX2P1 ENSG00000258570 ENSG00000231684 SLC12A6 SEPTIN1 RN7SL323P CD58 TFF3 ENSG00000278993 PCDHB8 MRPS28 HK1 MTBP TAF1C MIR3689D1 SPRED1 CNTNAP4 ENSG00000250348 UVSSA UNC5C
RPL36AP26 PHLDA3 DYSF CCM2 KIF25 NRG4 ATP2C1 AL049836.2 PDLIM1 KLKB1 LINC00618 OR5K4 BACC1 ENSG00000257539 RPS7P3 ADAP1 FLG-AS1 ENSG00000249599 A4GNT STARD3 AL589765.7 TCERG1 PRCP KIF18A LITAF
DNAJB4 MEF2A MIR6775 ZCCHC8 SRBD1 ZNF691 SUGT1-DT RPL5P33 ENSG00000267592 ENSG00000276718 SLC38A9 CDK3 ERH OR2AP1 TMTC1 CCNJL ABCF3 NOL3 RNU6-1008P TMA7B RNU2-52P ENSG00000280958 SELE AC005609.5 RPS4XP11
TMEM101 ENSG00000280152 RNA5SP371 AL390816.2 ANO4 PRKD1 FAM167A GRIN2A TCIRG1 KCMF1 LINC01564 PSMC1P5 ASXL1 USP7-AS1 FNDC3A HDLBP CHRM3 KNSTRN OR2T6 OR8X1P RPS3AP32 SLC39A13 LOC124900380 GUCA1C RAP1A
AL589765.5 KNTC1 CD6 POLR3C GLI3 MYL2 CCT3 ENSG00000261453 LMBR1 PI4KB GPR158 ENSG00000265799 LTO1 RPL34P22 SLC26A7 ENSG00000271269 ENSG00000279743 ALS2 PNMA1 ATG4B SORT1 TCF7L1 RN7SL233P NTMT2 Metazoa_SRP
SP7 TEDC2-AS1 SLC25A12 RPS16P7 SERPINB6 RRAGB ENSG00000236907 UPF2 ENSG00000257384 AC010280.1 SLC12A2 SCRN1 ENSG00000182621 ENSG00000261303 HNRNPCP8 ALOX12B RPL23AP62 ENSG00000242206 DRC3 METTL3 GGTA1 SLFN12L HNF1B SYCP2 TP53INP2
TTYH2 PREX2 PPP1R12A AC007036.2 SLC36A1 ENSG00000237674 ENSG00000254399 CILP FAM186B BICD1-AS1 MT-CYB GAS7 ENSG00000272346 DAB1 LRRC59 JRK HNRNPA1P29 TUBB ATF7 CBLL1-AS1 LOC124900554 KRTAP9-8 ENSG00000259821 RNU6-570P CAMKMT
HCG9 AC009630.2 FAF2 SLC2A6 MT-ND3 NAA50 KLB TRIM11-AS1 ENSG00000253320 AJUBA MBP MRPS21 CEP164 IFT140 LOC100287355 P4HA3-AS1 RPS6 ENSG00000264488 CALB2 RDH16 CLDN10 KCTD2 NME5 RACGAP1 CBR3-AS1
KRTAP3-1 PRPF8 KPRP PPP2R1B RPS6KB1 SUPT7L SRRM1 RUNX2 ENSG00000258467 MIA2 RTF2 ZNF267 SH3KBP1 HAVCR1 ENSG00000281655 ENSG00000233933 AC079684.1 ENSG00000249494 SSR1 MAP4K1 OPA1 ATP13A4 AL352977.2 ENSG00000214020 AC011840.4
PHC3 ENSG00000240774 AC087897.2 AC005537.1 AAAS SKA2 ZMYND11 LINC02961 MIR26A2 ENSG00000126861 TADA2A AL163953.1 TRPV6 ABAT AC134508.1 ENSG00000231741 COL12A1 NRG2 ENSG00000273961 CEP290 TRIM60P19 PITX1 ANO1 ENSG00000235060 LINC00189
LOC124900230 AL589843.1 POU6F1 PSMA3-AS1 LCN2 RNU6-1298P RFNG RNF121 CELF3 ITGA9 JARID2-AS1 TATDN3 REXO2 C3 ERLIN2 RNU6-42P SNORD114-18 SCAND3P1 ANAPC15P2 TMEM184A RMDN3 GALNT6 APLP1 ATG13 ENSG00000228933
LINC01623 GLRX2 SETD4 CEP63 LINC02823 UBAP2L NFIC H2BC20P ENSG00000262420 CCNL1 TPRG1 FAM221B ENSG00000229086 AOC4P ANKRD46 AC004551.1 OR8S21P VDAC1 CEP295 COL9A1 CLIC1 ENSG00000267142 RC3H2 TSHZ2 RPS15AP12
AIDA AC084824.4 AC019209.1 ALPK3 AGAP11 GIN1 TNFSF11 MND1 SLF2 TCF7 AL359182.1 PLCB2 POLE RDX ARK2N CDC16 KCNQ2 TUBB6 C1orf21 ADO SEL1L SIPA1L2 ENSG00000253777 CHCHD4P5 OGT
RECQL4 SLC16A5 KCNJ8 NRAD1 ENSG00000225898 ENSG00000276496 AC018552.2 ENSG00000271013 MRPL3 SSTR1 RPL3P4 ZDHHC17 SKIC3 AC074327.1 DNAAF1 AC112491.1 ENSG00000243016 PRMT7 SNAP25-AS1 OR6B2 ENSG00000273637 ELOB ADCY2 LINC00517 AC119427.1
AC004908.2 ENSG00000272459 ENSG00000263199 AP001062.2 ENSG00000266905 LAMP1 JAG2 LINC02658 SLC38A2 SCAF11 TRAK1 SNORA70D MYC KMT2E GSTO1 COPA EGR2 UMODL1 AFG2B ZFP37 ENSG00000276229 AC063919.1 USP38-DT AL132801.1 CHD7
TOP1MT RPL7P28 TMOD4 SCAPER AIM2 RPL36AP27 ENSG00000255155 VN1R2 MIR4264 ENSG00000235422 PIWIL4 ENSG00000278234 ENSG00000226440 ELMO1 ENSG00000258465 LOXL3 ENSG00000250482 RAB29 CPEB1 DTX1 KRT71 AL512770.1 APBA2 HNRNPF LMAN1L
RFPL2 ADAM15 EMC1 RADX RNU7-120P AC025178.1 HIF1AN CRYM SPTLC2 ENSG00000225681 ZNF584 FBXW7-AS1 PALS2 ENSG00000237193 ARL6 TRIM36 ENSG00000269242 AC092920.1 CLPTM1LP1 OVCA2 UBE2Q2 GLUD1 ENSG00000250145 AC112512.1 OSR2
ENSG00000235449 ENSG00000267658 MCL1 TRAF1 RN7SL496P C4BPAP2 FOXP4 CMAS NPM1 CREB3L1 XRCC4 UBE2D3 SYNPR ITGB4 AL353801.3 ENSG00000197912 GCC1 RAD9B PLEKHM1 ELMOD3 PHF7 ADAM9 LOC100420680 CAMK2B DOP1B
ENSG00000257159 AL358115.1 ENSG00000171714 AC100830.2 KRT41P RPL36P12 AC117386.2 LINC03041 MAPK7 SLC50A1 PLSCR5 PRECSIT DCLRE1B RNU6-952P ENSG00000244652 CEP83 PSMD5 AC090791.1 LAMA3 SQOR CPVL-AS1 AL136982.7 PPP4R3B-DT AC025038.1 EPB41L2
TAF5L SEPTIN7 AXIN2 RASSF8 TPM4 ZBTB6 CASP3 LINC02898 ADAMTS15 ATAD1 MUC22 RALGDS HRAS TUBG2 GNA12 TCF25 AL135934.1 CIITA ENSG00000273356 ATG12 ZSWIM8 SEC13 MAP2K7 ENSG00000280177 VTN
KRTCAP2 RN7SKP32 RFKP6 IL6R IFI6 AL121944.1 HAX1 AC008507.2 NGRN TGM2 ARPC4 ZFAS1 ENSG00000256672 EFNB2 AC092803.1 SH2D6 VRK1 MIR583 AC008572.1 RNU6-932P DHX8 CABCOCO1 AC108099.1 UBE3B CHD6
ENSG00000254061 FTLP12 ENSG00000260234 POLR3E SLA SNORA58B RNU6-780P COL2A1 PELI3 IKBKE PEX7 PPP6R3 CDH3 RNU6-398P CIT TP53I11 METTL25B AC010401.1 LAMB2 AC012038.1 SF1 RNU6-889P PDZRN4 STAMBPL1 RNU2-59P
UBE4A KCNIP2-AS1 AL928596.1 RN7SKP177 MIR3685 RGSL1 ENSG00000255471 GDF15 DNHD1 BTD RN7SL803P RHBDD3 NODAL BRWD1 MAPK6 SLC25A47 UQCC5 PIGW H2BC12 FAM174A-DT NOPCHAP1 MRPL55 SRPK2P1 RAB3C ENSG00000279306
SLAMF1 ENSG00000280987 MORF4L1 ARIH1 ATOSA BBX KLHL20 WIPF1 AC011481.1 IFI27L1 LINC00308 ENSG00000236514 ACOX3 RNU5F-4P TOMM20 ENSG00000223396 FAM110B ENSG00000213033 ZNF213-AS1 GSTCD ATF7IP2 ADGRG6 SLC9A5 QSOX1 HACD1
SLC12A1 HTT LINC00620 TBX5 CCL3L3 PARP2 PARP14 UBA6-DT OR2W1 F2RL1 ZNF649 RMND5A NADK2 RNU6-596P OR10AE3P AL353708.3 CENPE HAS2-AS1 RGS22 ENSG00000214559 DPM2 MALT1 SELPLG ENSG00000254065 PLCB4
RN7SK DLG2 ENSG00000244358 TRAF2 C8orf89 ROBO3 CTCFL ADHFE1 ENSG00000253784 HSPA5-DT CAD RCHY1 FEZ2 MIR4678 CDC26 MRPS5 ENSG00000206120 SYT7 B3GALNT2 MAFK XPOT GTF2IRD1P1 HPS4 KANSL2 ASB4
BEST3 PACS2 EP400P1 VDAC1P13 NPHP3 RAB18 PPM1A RPS13P1 HDAC5 LINC02235 ENSG00000186268 C17orf100 AL662889.1 AL355075.3 GALK1 MIR606 AC009509.4 GPR84 SDF4 MYNN ENSG00000223812 PPIE ASPH LOC105370787 PTPN3
IARS1 MYO10 MRPL1 PGLS-DT SFSWAP IL37 TEX2 HIVEP3 ENSG00000264538 VAMP1 NECAB3 MAP4K5 UQCRH ACOX2 RN7SL586P AKIRIN1P1 FMO5 BAALC IFT80 BBIP1 MTATP6P22 ENSG00000235944 TRAF4 ADRB2 HYI-AS1
FNDC3B SPACA9 LOC100419755 XPNPEP1 PDLIM7 TNRC6C ANKHD1 LUC7L3 SPCS3 MT-ND4 ENSG00000174840 ENSG00000239445 SH2D4B PCED1B-AS1 THUMPD1 DNAJC9-AS1 RNF168 CRYGS AC078795.3 ZCCHC24 RN7SL625P ATF7-NPFF HESX1 LOC124904756 KRT7-AS
SQLE MIRLET7A2 ENSG00000273106 RNU4-72P ENSG00000257777 DDB2 ENSG00000237716 TCP1P3 CNNM2 PROS1 SRGN RPS27AP6 TBC1D19 ENSG00000223476 BIN1 TLE5 ARMC3 AC087286.1 ASTN2 CAPN9-AS1 LOC105369187 FLAD1 PDSS1 ENSG00000278408 IGFBP3
EGLN1 DPRXP2 FHL5 PHKG2 TBX5-AS1 GAS6 AFDN ARB2A TAF1A-AS1 ATP6V0A1 RAB3IP RSRC1 RPS27 STMN3 ENSG00000258826 SP2 LOC127814295 ENSG00000264435 MTND5P18 UNK RNA5SP308 TMEM219 ENSG00000225463 AL391421.1 EZH1
ALDH1L1-AS1 ASB8 INTS12 MYG1 SMARCC2 CCR10 AC083841.3 PPIAP93 ENSG00000280299 EAF2 AC104777.2 TNS2 SND1 RNU2-29P DHRS3 GLB1L2 TMPRSS3 ZP2 ODAD3 ENSG00000240216 MIR3160-1 MIR3667HG PSMA3 HEY1 GSDMD
ENSG00000275919 RNU7-147P AL731537.2 LINC00460 ZBTB11-AS1 OR52E1 RETSAT PDS5A AC021491.1 AL157392.3 ENSG00000278987 ENSG00000213003 CHMP2B ENSG00000271064 C1orf50 SLC39A6 AGO2 STBD1 AL033381.2 TMEM38BP1 OR10K2 ENSG00000231228 ENSG00000232175 CDK12 SLC20A1
ENSG00000270160 MAP3K14 MTCO1P25 ENSG00000228004 POR TMEM30CP ENSG00000250684 CRYL1 CYB5R1 SELENON LINC01746 AC011516.1 RNU5A-5P MRPS25 AC015813.1 AL021578.1 ENSG00000278861 DOK3 TIGD7 ENSG00000233825 LRRC36 POLDIP3 AL589765.6 TIRAP-AS1 ZNF10
ENSG00000249540 RNU6-914P RPL6P15 GLTC1 MPP2 KRT8P37 DGKD ENSG00000243095 ENSG00000229357 KIF20A RNF13 BLVRA SLC44A3-AS1 MYL11 ENSG00000266282 HSD17B1-AS1 ENSG00000224235 GORASP1 MOS ENSG00000256028 HEATR1 SNX11 PRPH ENSG00000266929 MORN5
ENSG00000230021 PALLD RPL17P22 ENSG00000280270 ENSG00000279613 ENSG00000283352 CDK5RAP1 LGALS9 DYM AC020634.2 RBM34 OIP5 TARS3 CTBP1 ATAT1 RNU4-83P MIR1263 RAB26 HSPD1 HNF1A LSM6 STARD10 FOXP2 SYAP1 FA2H
MSLN PITRM1 LIMK1 ARF3 AC090155.1 AC009133.2 BRICD5 STX1A IKBKB LINC03040 NAAA ENSG00000228952 IL2RB PSMB8 PLET1 AKT1 PDCD10 RDH11 ZNF821 CLUH OR8G5 RPL7AP79 LOC101927608 WT1 LINC03017
ATOX1 AC009088.2 RN7SL454P R3HDM2 CACNA1G-AS1 SHPRH LOC102724479 OXSR1 TRHDE KAZALD1 ENSG00000270706 BCAT2 FASN TRPC4AP ENSG00000273062 RRAD FBXO9 APRG1 BACE1-AS ZNF764 ENSG00000197099 SDHAP2 ENSG00000279109 AC082650.1 ENSG00000254893
ENSG00000186369 CTDSP1 LOC105372480 ENSG00000260285 SPAG16 SNORD13D BCL7B DNM2 ING2 UPF1 QRICH1 TIMM17A LINC01553 MIR103B1 RBBP4 LOC100419092 CCNDBP1 PHLDB2 ENSG00000242759 CERS6 RAI1 ENSG00000224666 LRWD1 RN7SL652P BROX
SIRT3 LUZP6 PHF20 CFAP70 AP000879.2 DSE RNA5SP435 ENSG00000277583 LOC100421336 KIAA1671-AS1 TAOK3 ENSG00000259579 CD34 ENSG00000279026 EGFLAM-AS4 ENSG00000204709 TRIP13 RPS4XP12 SLTM ENSG00000249743 MCF2L2 AC125603.3 ENSG00000225022 CSPG5 ENSG00000283460
NLRP2 SELENOS ZFYVE28 GRM3 SYCE3 CHD2 MAPT-IT1 ENSG00000254183 SART3 PELP1-DT AL713965.1 CCDC89 MAP2 JOSD1 ENTPD7 HPS1 HUNK ENSG00000257497 ECHDC3 GMNN RPS14 KRT23 ENSG00000230932 GABRG3 AC084756.1
AGPAT3 CHRM3-AS1 TTC14 C1orf105 HMHB1 MCAM SLC51B FGD6 MACC1-OT1 SHE SPTA1 ARHGAP17 COL6A4P1 CNOT12 ENSG00000242814 NTNG1 PMEL RPL17P34 PDXDC1 ISG20 GLRX5 FAM89A SNORD93 ENSG00000238138 METTL21EP
ENSG00000224563 EIF5 SSBP4 AC022893.1 CHRNB4 MIR4457 PPP1R26 MTCYBP7 H2AC6 ADPGK TNS2-AS1 TMEM231 LOC105370993 PDZK1 GON4L NAP1L4P3 SHLD1 EFR3B BBOF1 ARHGEF10L ZYX NT5C3A OR10J1 RAB11A RNU6-955P

Factor: PARP1 (poly(ADP-ribose) polymerase 1)
